Organism: Homo sapiens
Source: Enrichr library GTEx Tissues V8 2023
Set type: genes expressed above or below average in a tissue or tissue sample
Resource: https://gtexportal.org/home/

Up-regulated or higher (100):
- SMCO3 (single-pass membrane protein with coiled-coil domains 3)
- LCTL (lactase like)
- CHEK2 (checkpoint kinase 2)
- DCLK3 (doublecortin like kinase 3)
- IL9 (interleukin 9)
- EGFL8 (EGF like domain multiple 8)
- SLC25A48 (solute carrier family 25 member 48)
- LGI4 (leucine rich repeat LGI family member 4)
- DHH (desert hedgehog signaling molecule)
- TMPRSS5 (transmembrane serine protease 5)
- OTUD7B (OTU deubiquitinase 7B)
- ARHGAP19 (Rho GTPase activating protein 19)
- HSPA12A (heat shock protein family A (Hsp70) member 12A)
- MIA (MIA SH3 domain containing)
- RTKN (rhotekin)
- CYP4B1 (cytochrome P450 family 4 subfamily B member 1)
- OR6B3 (olfactory receptor family 6 subfamily B member 3)
- SLC22A3 (solute carrier family 22 member 3)
- MAPK8IP1 (mitogen-activated protein kinase 8 interacting protein 1)
- KIF19 (kinesin family member 19)
- PRX (periaxin)
- PROSER2 (proline and serine rich 2)
- EPB41L2 (erythrocyte membrane protein band 4.1 like 2)
- CASKIN2 (CASK interacting protein 2)
- ABCA8 (ATP binding cassette subfamily A member 8)
- SECISBP2L (SECIS binding protein 2 like)
- PDGFRL (platelet derived growth factor receptor like)
- TAX1BP3 (Tax1 binding protein 3)
- SBSPON (somatomedin B and thrombospondin type 1 domain containing)
- PRRG3 (proline rich and Gla domain 3)
- VIT (vitrin)
- PAPLN (papilin, proteoglycan like sulfated glycoprotein)
- SLC2A1 (solute carrier family 2 member 1)
- GNRH1 (gonadotropin releasing hormone 1)
- ITGA6 (integrin subunit alpha 6)
- EXTL1 (exostosin like glycosyltransferase 1)
- PROS1 (protein S)
- IGFBP6 (insulin like growth factor binding protein 6)
- ADGRG2 (adhesion G protein-coupled receptor G2)
- MFAP5 (microfibril associated protein 5)
- PRICKLE1 (prickle planar cell polarity protein 1)
- MATN3 (matrilin 3)
- NCMAP (non-compact myelin associated protein)
- PTPRU (protein tyrosine phosphatase receptor type U)
- GJC3 (gap junction protein gamma 3)
- LGI2 (leucine rich repeat LGI family member 2)
- FOXD3 (forkhead box D3)
- ARHGEF10 (Rho guanine nucleotide exchange factor 10)
- USP53 (ubiquitin specific peptidase 53)
- ANGPTL7 (angiopoietin like 7)
- MEOX2 (mesenchyme homeobox 2)
- THSD7A (thrombospondin type 1 domain containing 7A)
- CLDN20 (claudin 20)
- NEK1 (NIMA related kinase 1)
- SEMA4C (semaphorin 4C)
- OR6B2 (olfactory receptor family 6 subfamily B member 2)
- CLDN19 (claudin 19)
- PLLP (plasmolipin)
- APOD (apolipoprotein D)
- TMEM215 (transmembrane protein 215)
- SEMA5A (semaphorin 5A)
- PLEKHA4 (pleckstrin homology domain containing A4)
- SPTBN5 (spectrin beta, non-erythrocytic 5)
- ITGB8 (integrin subunit beta 8)
- SORCS1 (sortilin related VPS10 domain containing receptor 1)
- BIRC7 (baculoviral IAP repeat containing 7)
- KANK4 (KN motif and ankyrin repeat domains 4)
- PTPDC1 (protein tyrosine phosphatase domain containing 1)
- GAS2L3 (growth arrest specific 2 like 3)
- DRP2 (dystrophin related protein 2)
- LMTK1 (lemur tail kinase 1)
- BMP8B (bone morphogenetic protein 8b)
- COL28A1 (collagen type XXVIII alpha 1 chain)
- KCNK12 (potassium two pore domain channel subfamily K member 12)
- ST6GALNAC2 (ST6 N-acetylgalactosaminide alpha-2,6-sialyltransferase 2)
- FOXD2 (forkhead box D2)
- CLCN2 (chloride voltage-gated channel 2)
- C1QL1 (complement C1q like 1)
- KLRG2 (killer cell lectin like receptor G2)
- PMP22 (peripheral myelin protein 22)
- CDO1 (cysteine dioxygenase type 1)
- ABCA10 (ATP binding cassette subfamily A member 10)
- CNTF (ciliary neurotrophic factor)
- EHBP1 (EH domain binding protein 1)
- WNT6 (Wnt family member 6)
- INF2 (inverted formin 2)
- FAM178B (family with sequence similarity 178 member B)
- SHC4 (SHC adaptor protein 4)
- SFRP5 (secreted frizzled related protein 5)
- FGFBP2 (fibroblast growth factor binding protein 2)
- IL17B (interleukin 17B)
- FOXD1 (forkhead box D1)
- CDH19 (cadherin 19)
- SPIN2A (spindlin family member 2A)
- MPZ (myelin protein zero)
- GLI1 (GLI family zinc finger 1)
- EBF2 (EBF transcription factor 2)
- NDRG1 (N-myc downstream regulated 1)
- SEMA3B (semaphorin 3B)
- NGFR (nerve growth factor receptor)

Set: Nerve - Tibial Female 30-39
